Organism: Homo sapiens
Source: Harmonizome dataset GO Biological Process Annotations
Set type: biological process
Association: gene-biological process associations from curated gene annotations
Measurement: association by literature curation

Genes (152):
AMER1, AMER2, ANKRD6, APC, APC2, AXIN1, AXIN2, BICC1, BMP2, CAV1, CDH1, CDH2, CHD8, CTHRC1, CTNND1, CUL3, CYLD, DAB2, DAB2IP, DACT1, DACT3, DDIT3, DKK1, DKK2, DKK3,
DRAXIN, DVL1, DVL2, DVL3, EGR1, FOXO1, FOXO3, FRZB, FUZ, FZD1, FZD6, G3BP1, GLI1, GLI3, GPC3, GREM1, GSK3A, GSK3B, HDAC2, HECW1, INVS, ISL1, KLHL12, KREMEN2, LATS1,
LATS2, LEF1, LIMD1, LRP4, LRP6, LZTS2, MAD2L2, MAPK14, MCC, MESP1, MLLT3, NKD1, NKD2, NKX2-5, NOG, NOTCH1, NPHP3, NPHP4, PFDN5, PRICKLE1, PSMA1, PSMA2, PSMA3, PSMA4, PSMA5,
PSMA6, PSMA7, PSMA8, PSMB1, PSMB10, PSMB11, PSMB2, PSMB3, PSMB4, PSMB5, PSMB6, PSMB7, PSMB8, PSMB9, PSMC1, PSMC2, PSMC3, PSMC4, PSMC5, PSMC6, PSMD1, PSMD10, PSMD11, PSMD12, PSMD13,
PSMD14, PSMD2, PSMD3, PSMD4, PSMD5, PSMD6, PSMD7, PSMD8, PSMD9, PSME1, PSME2, PSME3, PSME4, PSMF1, PTPRO, RAPGEF1, RBX1, ROR2, RPS27A, SCYL2, SDHAF2, SFRP1, SFRP2, SFRP4, SFRP5,
SHH, SIAH2, SNAI2, SOST, SOSTDC1, SOX10, SOX17, SOX2, SOX9, STK3, STK4, TBX18, TCF7L2, TLE2, TLE5, UBA52, UBB, UBC, WIF1, WNT11, WNT3A, WNT4, WNT5A, WNT5B, WNT9A,
WWTR1, ZNRF3

Gene set: negative regulation of canonical wnt signaling pathway
Any process that decreases the rate, frequency, or extent of the Wnt signaling pathway through beta-catenin, the series of molecular signals initiated by binding of a Wnt protein to a frizzled family receptor on the surface of the target cell, followed by propagation of the signal via beta-catenin, and ending with a change in transcription of target genes. (Gene Ontology, GO_0090090)
Link: http://amigo.geneontology.org/amigo/term/GO:0090090
